Compound: PD232200
Species: Homo sapiens
Database: Probes & Drugs

Targets (11):
- NFKB1 (nuclear factor kappa B subunit 1): biochemical pActivity 6.25
- KMT2A (lysine methyltransferase 2A): biochemical pActivity 4.75
- NFKB2 (nuclear factor kappa B subunit 2): biochemical pActivity 6.25
- MEN1 (menin 1): biochemical pActivity 4.75
- LMNA (lamin A/C): biochemical pActivity 5.9
- ALDH1A1 (aldehyde dehydrogenase 1 family member A1): biochemical pActivity 4.85
- RELA (RELA proto-oncogene, NF-kB subunit): biochemical pActivity 6.25
- RAB9A (RAB9A, member RAS oncogene family): biochemical pActivity 6.25
- POLB (DNA polymerase beta): biochemical pActivity 4.6
- NPC1 (NPC intracellular cholesterol transporter 1): biochemical pActivity 5.7
- SMN1 (survival of motor neuron 1, telomeric): biochemical pActivity 5.55
